Set: zileuton
Species: Homo sapiens
Database: Harmonizome dataset CTD Gene-Chemical Interactions
Link: http://ctdbase.org/detail.go?type=chem&acc=C063449
Set type: chemical
Association: gene-chemical associations by manual literature curation
Measurement: association by literature curation

Genes (34):
- CXCL1 (C-X-C motif chemokine ligand 1)
- TJP1 (tight junction protein 1)
- HSD11B2 (hydroxysteroid 11-beta dehydrogenase 2)
- IL12A (interleukin 12A)
- IL1B (interleukin 1 beta)
- MGST1 (microsomal glutathione S-transferase 1)
- ABCC1 (ATP binding cassette subfamily C member 1 (ABCC1 blood group))
- CYP3A4 (cytochrome P450 family 3 subfamily A member 4)
- ITGAM (integrin subunit alpha M)
- CASP3 (caspase 3)
- CYP1A2 (cytochrome P450 family 1 subfamily A member 2)
- PTAFR (platelet activating factor receptor)
- ALB (albumin)
- CCL2 (C-C motif chemokine ligand 2)
- TNF (tumor necrosis factor)
- MAPK3 (mitogen-activated protein kinase 3)
- MUC5AC (mucin 5AC, oligomeric mucus/gel-forming)
- CXCL8 (C-X-C motif chemokine ligand 8)
- ALOX5 (arachidonate 5-lipoxygenase)
- IL13 (interleukin 13)
- SELP (selectin P)
- MPO (myeloperoxidase)
- IL6 (interleukin 6)
- IL12B (interleukin 12B)
- SELE (selectin E)
- CASP7 (caspase 7)
- MMP9 (matrix metallopeptidase 9)
- PTGS2 (prostaglandin-endoperoxide synthase 2)
- MAPK1 (mitogen-activated protein kinase 1)
- OCLN (occludin)
- EPX (eosinophil peroxidase)
- CYP1A1 (cytochrome P450 family 1 subfamily A member 1)
- VCAM1 (vascular cell adhesion molecule 1)
- ICAM1 (intercellular adhesion molecule 1)
